Organism: Homo sapiens
Source: TFLink, small- and large-scale evidence (part 2 of 3)

Targets, continued:
PPP1R16A, AUP1, RFC3, WASF2, KEL, YBX1, WDFY3, GRINA, ELP3, PAK1IP1, RMND5B, PSMD6, CHORDC1, ATP5PD, ABHD14A, CDKL4, PGBD4, PNPT1, CHKB-CPT1B, AMHR2, CSNK1D, PTGER3, INHBA, TESK2, PDCL3,
GDPGP1, AGRN, KCNH4, MCM3AP, SOX18, AKAP11, TP53BP2, RC3H2, RSL1D1, UQCC1, CYP26A1, JUN, CSTPP1, DSN1, VAX2, ARPC5, MIB2, GSDMD, LRGUK, TNNC2, ALDH6A1, ULBP1, RHPN1, SLC13A5, SMIM26,
SMAD5, GLS, SERAC1, SIRT1, TMEM131, UBE2I, NGDN, CCDC71, RAB7A, RPL31, CACYBP, REXO5, ESCO1, CHMP1A, CEP89, TMEM250, EIF2S1, LGALS8, NCAPG2, INTS4, RCBTB1, HAO2, UQCRH, ACD, H2AC12,
C2CD4A, DCTN5, NEIL2, UBE2V1, GHRL, DLG1, ZSCAN16, IGSF23, REEP3, ZNF397, ADGRG3, ALG9, DDX54, TMEM86A, MAFA, PTTG1IP, CCM2, SLC25A28, RFLNA, AP4B1, SARNP, CNIH1, TUBE1, PSD4, TRAP1,
ALDH3B1, CHCT1, FAM220A, DRC7, DDX46, EIF4A2, NAPA, STX2, TRIM13, LIMK2, RBM12B, FNBP1, BORCS8, PML, ATP5IF1, MBD5, PUDP, SLC16A13, COPS5, ELMOD3, UHRF2, LGR4, KLHL23, SH3BGRL2, REPS1,
ENKD1, TIGAR, CNTNAP1, PCSK4, SCUBE1, CACNA1S, MTFR1L, ZNF579, ZHX1, POLR2F, ATG12, STON2, MBTPS2, SLC4A11, SEPTIN9, MFN2, ZNF763, SLC16A11, NFKBIA, GALM, SRSF2, AIFM2, DYNC2H1, DHX9, SPATS2,
CPE, PRKAR2B, TMEM138, CFAP43, CDC123, AGL, CNOT6, KREMEN1, MRTFB, SYNJ2BP-COX16, HELLS, MRPS2, ZNF844, VILL, DUSP22, COPZ1, ZBTB4, PBK, SERTAD1, GNL2, MCM3, STN1, KANSL1L, GPI, NKAIN1,
SIRAL1, ERCC1, SMAD4, TP53BP1, TNFRSF1A, HSD17B14, GPR141, PIK3CA, TNRC18, USP42, OSBP2, ARHGAP26, KIF23, CGGBP1, CPN2, POLL, GBF1, ERCC8, FAM107B, NPRL2, PDE4C, G6PC1, RNASE11, TMEM33, CCNG2,
LNPEP, PRPSAP1, YARS2, CREB3, RFXANK, ARHGEF7, ICE1, EZH2, ZNF628, KIF18A, ORC2, DFFB, ACVRL1, RPGR, SUB1, ME1, FKBP3, STK11, ZFYVE26, FBXO7, CCDC124, LENG1, CDK3, VCPIP1, NR1H2,
ZNF180, VCF2, TPP2, SDAD1, PRDX2, HECTD2, DGAT2, PSAT1, MISP3, KLHL26, MMADHC, E2F2, ZNF672, MYO18A, SLC7A6OS, TAF1A, ZCCHC10, BOD1L1, ARSK, IER2, NFATC4, MAVS, BCORL1, TFE3, SLC1A4,
GPR176, CALCOCO1, PIGA, EIF4H, ZNF837, DDX19A, MGAT5, PXMP2, CIT, SSU72, IFT74, IRGQ, STYXL1, AAGAB, DOK3, UCHL5, PRMT3, GNPNAT1, HNRNPD, NINJ1, THOP1, MALT1, GLUL, TINAGL1, NKPD1,
PPFIBP2, WDR55, SLC7A7, KRTAP10-6, LRP2, SMARCB1, EPHB3, DYRK1A, TACC3, PRRC2A, NADK2, TMPO, CSAG1, WDR24, CEP170, GPAM, APH1B, LLPH, TCP11L2, LMO7, GNB2, IFNLR1, ZNF608, SMIM8, CEP70,
CLASP1, PLEKHM3, BRPF3, FIG4, COX7A2, STX1A, UMODL1, SPI1, TOR4A, SHANK2, POP4, HAMP, CIAO1, ISLR2, NOCT, ASNSD1, HOXB2, TSPO2, MYPOP, ZNF512B, NCBP2AS2, ZMIZ2, EHD1, NBEA, DNAH17,
H4C1, PIGW, MRPL16, BRAP, TMEM80, POLD1, BBOF1, PROCR, PRR29, CUL4A, MLLT6, STARD3, MCM8, ZFYVE28, ZNHIT1, VRTN, KPNA3, CNP, TMEM14C, JUP, GAB1, PSMC3IP, NPRL3, SF3A2, WASHC3,
C1orf35, CUL5, KIAA0232, B4GALT6, NIPSNAP2, TRAJ23, VPS52, SLAMF7, ZNF513, DHPS, CDCA7, RELT, MOSMO, FOXM1, UHMK1, MIEN1, PLK4, ZNF669, DNAJC9, GIGYF2, ACTL6B, EPO, CAST, ZFAND5, ETFDH,
WARS2, TFIP11, CEP192, FBXL5, PIGU, HSF1, RHOBTB3, MOAP1, SBF2, CAPZA2, IRF2BP2, CWF19L1, ILRUN, CORO6, ITGA5, ZNF316, SMC1B, ZMYND11, RPL15, RPS3A, IZUMO4, UROS, RPS14, YIPF5, PNRC2,
NDUFS7, BLCAP, HAAO, CDYL, AGFG2, TAMALIN, UEVLD, TCF7, HDAC1, P4HA2, SLC12A4, DBF4B, TMEM18, MED23, PLCD1, TCF3, NPW, ZUP1, PSMD8, UCKL1, DLL4, ANKHD1-EIF4EBP3, RADIL, ACTL6A, NDUFB2,
DGKA, ARMH3, SLC60A1, RPP21, HSPE1-MOB4, TMEM184C, DEPDC1, PMVK, ZNF516, MRPL54, AAMDC, DNTTIP2, HSP90AB1, BZW2, C5orf63, BRD10, CD55, SMG7, RPL18, CNOT12, CPSF2, FCHO2, RGS9BP, DDX39A, MRPL18,
SPDYC, PABIR1, CASP3, CSNK1G3, EIF2B5, ZNF503, CLEC2D, GDNF, PITPNA, TMEM259, PDLIM7, MYCBP, EHMT2, TIMCC, OXR1, RND2, HEXD, MAEA, TNFRSF10A, NDUFV1, BUD23, KIF3B, SP4, KRABD4, MB21D2,
CFAP57, GOPC, ESYT1, JMY, IFT25, SEMA3B, MAPDA, RPL27A, ARMC1, PHF5A, HAUS4, FBXL17, GOLGA1, DHX57, FADS1, SNX15, PLEKHA3, PEX11G, UBA52, ZNF776, SYNE2, QTRT1, ACTA2, MYL12B, ALAS1,
AOC2, PSMD9, AMOTL2, FRMD4A, PCNA, SRARP, TRABD2A, VCPKMT, MAFK, USP18, CCL27, TOR1AIP1, SEC22A, SLC7A11, TTC39A, ZBED11, SCAMP2, GRAP2, HGD, OXA1L, ZNF607, DCAF6, NDUFAF6, SSNA1, UNC5B,
DENND2A, MED18, TMEM242, CORO1C, MFN1, HJV, ACVR1C, TMEM70, ZNF766, GRN, SOX6, PLK2, ZFP14, POMK, ZFAND6, MOCOS, CLDN23, RPL36AL, HNRNPUL2-BSCL2, PKP4, PPM1D, ARHGAP39, STAP1, DFFA, CHIT1,
COPS4, PCIF1, CHTOP, NDUFS2, G2E3, ADCK1, PIK3IP1, ZC3HC1, CDAN1, EPDR1, SREBF2, MED4, CSRNP1, ZNF181, PXK, ZNF551, NPHS1, LDLRAP1, ZNF112, CHCHD3, VNN2, PPP4R2, ZNF865, PRKCB, TEAD1,
OTUD1, SWSAP1, FAM8A1, PIBF1, SDHC, EXOSC2, TFRC, DOCK7, F3, MRM2, PEBP1, POLR1B, MARCHF2, C4orf36, REEP5, ITPRID2, UGCG, THTPA, MAFG, DNAJC16, OTUD7B, TRA2B, NR4A1, MAGI1, BCAS4,
C12orf57, BLM, SACK1C, PCNT, PDE8A, SNRPG, SFXN5, EDEM2, DCAF17, POLN, ODF2, SPOCD1, AP3D1, MRPS5, YAF2, TMEM87B, CCNL2, TLK2, MCTP1, CCL24, SETD1A, ZNF544, EPC2, HNRNPU, GRK2,
PINK1, ARF5, THAP9, C9orf72, KDSR, NAGS, CES1, SH2D5, ANAPC15, SAMD15, ZNHIT6, POLD4, MBD2, NDRG3, SPAG7, CTNND1, MPHOSPH10, RAB10, KCNK5, PEPD, EAPP, PLPP6, UBASH3A, PLAUR, POLM,
KIFC1, KMT2D, PLEKHF2, SH3GL3, PRPF18, BBIP1, ZNF311, SHCBP1, SMURF2, ARFGAP1, DPM3, AXDND1, HSD17B4, HK1, PAQR4, RELL2, ZFP36L2, SF3A3, ITIH1, YWHAE, PMEPA1, COMMD6, TICRR, INVS, TBC1D32,
PHYH, AASDH, ODC1, BICD2, CRTC1, KLHL22, RPSA, PABPC1, UMAD1, THAP3, VPS28, WDFY1, ITGAV, DCUN1D4, ZYG11A, MAGOHB, TMEM217, PTP4A2, ZNF345, RGS14, MEIS2, BRD2, LRFN4, KIFC3, PAN3,
INO80B, MTPAP, PRR3, TIMM17B, RREB1, RPP38, FAM24B, PRNP, PHF8, E2F6, ZNF787, RPS6KC1, NR1D1, CDK13, TXNL4A, FST, AMDHD2, ZC3H15, UBE2V2, CLCC1, RBMXL1, DRC3, MDM2, WWC2, ZNF174,
STAT1, MRPL17, SIRT2, TGFBR2, JOSD1, ST7, PSME3IP1, KCNH3, CLN6, NECTIN2, RBM33, ATP5MK, SETD9, GPR21, NDUFB9, FIZ1, DAZAP2, MAN2A1, S100A11, LIPE, TADA1, NDUFAF7, ZCCHC17, TBC1D9, DOCK4,
PABIR3, WASHC5, ZNF502, GPKOW, KATNBL1, SNX3, ZNF121, FHL3, BTAF1, LHPP, NANS, GIT2, NAT10, FARP2, GUSB, GLDC, SMG6, ATP13A1, RGN, HIF1AN, ZFP90, SMO, PRKCE, ADSS1, ZBED1,
MYBL2, PPP1R13B, NEK10, CEPT1, NTNG1, ITGA6, CCAR1, SIPA1L3, ACTB, SNTG1, FGF18, GCK, ARL6IP5, SNURF, ZFP62, LTBP2, FKBP7, PAFAH2, ZNF346, FECH, ELOB, RPN1, ELOVL5, PPP1R9B, TMEM67,
NME7, MYL5, NRDC, TOMM5, MTR, SZRD1, USP16, BHLHE41, LTBP4, STK3, LYSMD1, ATP5MC2, HNRNPUL1, MND1, CD74, ZMIZ1, TEX264, OGFOD2, MICOS13, STXBP4, AGO1, BST2, FBXO9, BOD1, SUMO1,
TRAPPC13, POLE, TFPT, PLK3, WWP2, VPS50, ITPRIPL2, SLC7A5, CTTNBP2, FBXW11, SLC26A2, CHUK, POLR2D, NDUFA11, SCAF11, ZXDC, FETUB, HSD11B2, MRPS28, PKN2, H2AX, YIPF6, SAMD14, TBCE, IRF2,
C2CD5, COA4, C4BPB, RASSF3, GTF2E2, NIPBL, HBQ1, SIGMAR1, PIAS3, PIK3CG, TRIM50, TRIM37, RTCB, OSGEP, NCOA4, CASS4, B2M, KAZN, USP43, ALKBH8, JRKL, MFAP3L, AFG3L2, RNASE6, VRK3,
SLC67A2, ENOX2, MTLN, UBXN6, ABCC3, ADAM15, NCR3LG1, SLC35E2A, CEP72, ARIH2, NDUFA5, TTC31, NAGK, TCF4, FBF1, PIP4P2, GTF3C3, RETREG2, CCDC77, SLC4A7, PCDHGB4, DHX15, TRIM39, PSME4, ALG10,
HELQ, GVQW3, RSBN1, LLGL1, USP28, METTL26, HERPUD2, CD52, DCAKD, TAMM41, SCYGR4, PMM2, CYP39A1, CIRBP, NMNAT1, ART5, LMLN, MZT2A, PXMP4, DNMT1, LYPLA2, RTF2, NPDC1, SIRT6, FIMP1,
BEND6, DENND6A, COQ10B, GMNN, NUBPL, HES4, INO80, SLC2A10, F11, ACYP2, RAD23A, NDUFA2, ZBTB10, PEAK1, SSB, NPFF, GPCPD1, PIERCE1, SAP30L, PRKN, UBXN7, SNX18, IGLV6-57, DCLRE1A, ESPL1,
CEP112, BPIFB2, PCGF5, NFKB2, SF3B5, DYNC2LI1, IL1R1, ABHD17B, REPIN1, IQCK, KEAP1, CBFB, ACTN1, LITAFD, NDRG4, ZNF335, MYO1E, ZSCAN32, ITPK1, ATP5MC3, SEC14L1, STK10, VMAC, POC1B-GALNT4, TTC23L,
MRPS10, PHYHIP, RBM28, TRAPPC3, HRAS, BRMS1L, GATAD2B, AAMP, CST3, EED, ZER1, SAFB2, SACK1A, STIM2, SPIDR, EFNA3, PANK4, DYNLT4, HMOX1, RIT1, ZNF774, SNN, LYPLA1, MTHFR, SASS6,
KIAA1958, RTN4R, HNRNPLL, CSK, OAZ2, RNF145, TNS3, ANAPC2, HHEX, INPPL1, DNAJC28, TNS4, CLK4, CNDP2, MRGBP, CCDC34, CHD2, ITPKC, SMC3, RNF207, GOLGA5, LYAR, RFC1, ATP6V1G2-DDX39B, SESN2,
ZNF623, INTS10, ERMP1, EPB41L4B, USP8, SIPA1, B9D2, SEC13, SERINC5, TXNRD1, TMEM68, TFDP2, WARS1, UROD, ARHGEF19, ACTG1, VWA1, NUMBL, ZNF212, ITIH3, COP1, PTDSS1, LARGE1, URB1, SPTLC1,
ZNF239, YPEL4, INSR, HDAC5, KLLN, NSMCE3, SHC1, C17orf100, TAF5L, RHOQ, BANP, TBCK, TBC1D31, ZC3H4, TSPAN4, VPS35L, ZNF224, DCAF7, CEP20, C9orf43, TBX3, EIF2AK3, FN3KRP, RWDD1, RABEP2,
CBY1, TYW2, RIC8A, CDC42EP4, ESYT3, UBQLN4, LASP1, DYNLT3, SNRNP27, DNMT3A, EML4, MSTO1, WBP4, TEX261, SPRYD7, RPS3, PSMF1, APBB2, RNF115, DENND1A, SDCBP, GTF2H1, KAT6A, CRACR2A, CATIP,
PARP12, OTUD3, UBE2E1, HEBP1, DIP2C-AS1, ATF3, NQO2, TSTD2, LRP3, CHCHD5, ESYT2, ZNF592, CDKN2D, ACAT1, TAF11, LYN, GGCT, CD59, TAF6L, ZNF428, NIF3L1, TARBP1, DNAJC1, DCTD, PSMD2,
EPHA6, PPM1A, NCOR2, RALA, PHF7, EIF1AX, MYNN, SAMD12, CENPL, CASTOR3P, PAIP2, GNAT2, PPP2R5A, ATP8B2, RBM41, BCAM, AKR1C1, LCMT1, FUBP3, IKBKG, CROT, SULT2A1, XRRA1, SDC2, ZNF570,
SUGP1, VPS33A, MED16, FBXO5, GANAB, AARSD1, NOC3L, ARCN1, TSSK3, HDHD2, WDR77, GYPB, DENND10, TMED2, APLP2, DAPK3, C11orf21, RABAC1, NOAZFP, DNAL4, CDC34, IGF1, MOK, CYP46A1, TMEM128,
ERLIN2, SDR42E2, ANXA6, SNX16, CEP76, IL23R, RPN2, GADD45B, MANBAL, TOLLIP, SOST, AGXT, MIS18BP1, LRRC37A3, DBNDD1, HRC, EMC4, PPM1H, HEXIM1, NFATC3, SCMH1, ISYNA1, CEP128, CCAR2, TSSC4,
ESRP2, SGK1, PTOV1, TRIM33, ADAT2, RABGAP1, ZNF32, AP3B1, VEGFA, C1QBP, DENND6B, NDUFS4, PTPN12, RPL37A, RBM47, DCTN1, CDC5L, DPM2, SLC35A3, LY9, SLC9A8, SIRT3, CACNA2D4, SLFN13, BYSL,
CCDC88B, KIAA0825, ELK1, RBCK1, LARS1, FAIM, MIDN, FPGT, RPS19BP1, PROSER3, JTB, TOMM70, FAM222B, UBFD1, ZNF322, STOM, EPS8L1, ELAC2, INF2, IPO13, MC1R, SPATA2L, SNX17, DLX1, TUT7,
ZNF784, LURAP1, VPS37C, P3H3, PATL2, UTP11, SLF1, RNH1, ALG8, EIF2B3, RAB3GAP1, RABL3, PRKDC, DRC8, CCDC8, LANCL2, NDE1, TERF1, PTCD1, SEC61A2, UBE2F-SCLY, FAM111A, ACOT7, DUSP2, GAL3ST2,
EMP2, MYO15B, TSLIG1, CTSH, PPM1B, PIDD1, FSAF1, E4F1, THBS1, CAMTA2, CDC40, ADCK5, BIVM-ERCC5, EVI5L, SLC30A6, DYNC1LI2, PAAF1, MMP15, CREB1, ARHGAP42, TLE6, BAG4, PSPC1, PSMB8, TIGD2,
SCO1, ESPNL, PNKP, WASL, HBP1, FOS, PARN, IQCE, HDLBP, FBXO31, SPINK4, GFUS, SLC35B2, CEP85, CTSZ, PDS5A, ZYX, DPF2, DNAJA2, ZDHHC5, MPRIP, AADAT, MYO15A, TNFRSF19, PUM2,
STAR, ONECUT2, CLPP, WDR46, ST7L, ABRAXAS2, ENDOV, TRIM6-TRIM34, FN1, SH3RF3, ITPKA, TXNDC17, GDF11, TIMM17A, ITFG2, MYADM, RABGEF1, RFNG, PPP1R35, ATPSCKMT, DDAH2, RAB27A, LRRC61, CCDC9B, SLC22A11,
OTUD4, DNAAF11, CAND1, LARP4, PPP1R16B, NFXL1, CARS2, SIN3A, ZDHHC3, CPSF4, USO1, LRRC24, RAB40C, IDH2, AP2S1, SLC2A14, SLC9A7, ANKRD13C-DT, SLC25A20, CD53, ZNF609, KHDRBS1, ELF4, PSMB3, RASD1,
LAMTOR5, GPNMB, ACTN4, FRMD4B, NDUFAB1, TRAPPC6A, THAP6, TUBGCP2, NUCB1, TRABD, ILF3, SHPRH, SNX21, TMEM42, ATP9B, LRRIQ1, PIP5K1A, DENND1C, METTL22, PIGN, MARCHF3, INPP5A, NOP9, GCSAM, HSPA13,
PET100, EIF2B2, CELSR1, AASS, FAM3C, CCDC97, ELAC1, ATG9A, LTAP1, ANKRD13D, KCTD21, EEF1E1-BLOC1S5, STAG1, LYSMD3, SPTBN1, AP3M2, TM9SF2, RINT1, MAPT, KCNC3, ACOT13, PARPBP, MYO9B, YTHDC1, REL,
NINL, PFDN1, GDF7, TXNDC11, EPHA1, CARF, SIX4, BRF2, PKMYT1, METTL8, KPNA6, RBM14, POLR3D, RBM18, TMEM150A, ACRBP, SMARCD1, SLC2A4, TRMT13, GPATCH8, CCDC157, CD3G, ZFAT, ALDH7A1, ATP6V1A,
HSD17B11, GALNT10, IGSF9, BHLHE40, DYM, CFAP99, H2BC5, TNFRSF21, ASAP1, ZC3H14, MADD, FOXL1, PCBP2, ZNF225, P2RX6, UBXN1, EXOC3L1, SNAPC4, CEP83, POLR1C, OLA1, CALU, AKAP1, AIMP2, VPS51,
SLC39A3, LIN28A, SUCLG2, ZNF696, ZBTB21, GATAD1, C3AR1, FDXACB1, CCDC85B, KPNA7, COA3, HEMK1, NUDT6, ANKHD1, DDX3Y, BTBD10, USP49, APOBEC3B, RBM5, DRG1, DGCR2, ARMC5, ZKSCAN4, SUDS3, BECN1,
CRLF2, PIAS2, RFC2, HABP4, SYMPK, PECR, MIA3, GRK4, EIF2B1, ZHX3, PCBD2, C22orf23, NAP1L1, ASGR1, NDUFA8, HSPE1, XRN2, RNF10, DYNLL1, SNX7, GGA1, PAM16, PRDX1, CDKL3, CFAP410,
KIAA1586, LOXL4, CAPZA1, PIH1D1, POLE3, ABL2, AP2A1, ERMAP, MRPS11, SF3B6, SNX29, BTBD19, SLC1A1, TOMM40L, ZNF598, MRPS6, GNG4, APOC3, NARF, FBXO21, ITFG1, SCNN1G, AURKA, ARID5A, RNPEP,
MECR, LGALS1, KLHL12, NCLN, SHC3, METTL2B, MSMO1, C1orf159, ALDH2, ZNF816, PSMD13, TGIF1, DEPP1, TGFB1I1, LMBRD2, BAG2, XPNPEP1, MAST2, ZNF547, MTDH, PERP, PCSK6, RAB11FIP1, SACK1E, DNAH7,
PRPF39, TUFM, HELZ, GALT, ATP2B1, KIF27, RAD1, SARS1, DSCR8, RNF32, LTA4H, TMTC3, TRIR, LMF2, PPID, SELENOI, WDR90, SCN9A, HACD2, UNC50, KDM4B, MTMR4, INCA1, RAB11FIP2, USP54,
ZNF517, FDX2, TRIP12, FMO5, SDHB, SYT17, MED13, PROC, OGFOD1, DOLK, GEMIN8, CDK17, MTRES1, IL23A, POR, DLX4, WDR44, KRT19, NCMAP, SGO1, HAUS8, XPO1, TANGO2, MOCS1, LRRC46,
PHAX, SNRPD2, RPS10-NUDT3, RAD51AP1, SRSF1, CRCP, ZNF438, GNPDA1, CERS4, MAGT1, PYURF, TAF4, WDR6, BCKDK, ACBD5, SRP72, PLEKHH1, VDAC2, IFT54, KCTD20, TRPT1, FBXW8, MOB3B, APC, TLCD2,
LIG1, KLC4, MARCHF5, LMNB1, TRIM68, LAMTOR4, TNFRSF13C, ARHGAP1, TRIM69, FOXN3, SLK, BPTF, SAXO1, PPM1M, SREBF1, SRP9, VIRMA, NOVA1, PAK4, ZFAND4, TET3, C11orf24, ATG16L2, APOC2, ZFP36,
SNRK, ZFPM1, NAPEPLD, TACO1, SERPINA1, PCLAF, SLC4A1AP, TSNAXIP1, TTPAL, SLC2A4RG, DISP3, NLE1, PLSCR3, IMMT, NDUFB6, PPEF1, ZGRF1, RAD9B, ITPRIP, PIAS4, ATN1, SLC22A23, GPR132, BAP1, VAPA,
SLU7, STAT6, CCNG1, LMNB2, FZD1, MAP3K12, GTSF1, EHF, MEN1, PRADC1, GREB1, ZNF791, SLC25A37, NANP, BANK1, AGO3, VAMP2, KCNH1, VPS8, SLC38A7, EXOSC1, DAD1, FLOT1, PCNX1, SNX1,
RPL39, TIMM8B, ALPL, CDC6, ACKR2, SEMA6C, CP, PLCG1, AHCTF1, VIL1, CAMK1D, GAS7, STAM2, KCTD5, FHIP1A, ZNF626, MCAT, DNAJC5, H2BC17, PIM1, PAFAH1B2, PHLDA3, SLC18B1, ZNF862, UNC13B,
GLB1L, DHX29, CARS1, PDK2, P2RX5, BTN3A1, SEZ6, ILKAP, DAXX, ZNF627, UBL4A, LRRC74B, RAP2A, LYL1, TCEANC, CLCF1, LRRC8D, NBEAL1, ABI2, DNAJC3, DNAH6, LRRC8B, HILPDA, REX1BD, MRM1,
CIB2, SLFN12L, HS2ST1, PICALM, MTHFSD, GLA, RAD51C, CYTH3, PRKCA, RBIS, MYCBP2, SEPTIN8, LSM4, ZNF280C, INPP5D, PRDM10, SOAT2, COX11, PRPF4, TRAF4, NFIX, MSANTD4, SYTL1, FAM124B, CLYBL,
FAM20B, NAT1, MAF, IRS1, TMCC2, EIF2AK2, PRPF19, NDUFAF1, UQCC6, TAF3, MAP3K4, MBOAT1, SLAIN2, KRT86, PRR35, KLHDC2, PGC, MPPE1, ALKBH1, PTBP3, PSIP1, VAMP4, MTIF3, SCAPER, LRP4,
KCNK12, RAB22A, METTL9, MYL12A, RGS5, DIPK1A, EIF4E2, YARS1, FAM228B, ARHGEF10L, RGS19, BRWD3, MALSU1, ZBTB22, PCNX4, SAR1B, ZNF234, AP1AR, RNF168, PTPN21, IGHMBP2, NR1H3, ATP8A2, MTNAP1, RSAD1,
PIP4K2B, MRPL21, ZNF697, MAFB, AHCY, EIF1AD, GALNT4, AP4E1, ZNF74, ZRANB3, PRKCQ, TSPYL4, KIZ, ERI2, TRNP1, CTDSPL, RARS2, CTIF, KCNG3, ABCC5, RFESD, SEMA4C, ZNF707, TG, CIP2A,
TMEM170A, ACIN1, ZNF436, RPF1, KBTBD8, FBXL19, CCDC61, RCE1, LAMB2, PSMB4, MTERF1, ATP5MJ, NSD3, ITGA7, SLC41A2, FLNA, HIRIP3, RBPMS, HSBP1, HERPUD1, FLRT3, ARID1B, DUSP4, DDX59, ZNF417,
ZSWIM9, UBR5, TMEM74B, NPC1L1, PDK4, C19orf38, ERO1B, RANBP3, ERRFI1, TK1, UBIAD1, H2BC26, MICU1, FRS2, C16orf46, ATXN2L, ARHGAP23, PLEC, POFUT1, MAP3K5, SDCBP2, NTHL1, TMED9, RCOR1, INTS13,
GSKIP, ZSWIM5, GART, FBXO46, ZNF644, HSBP1L1, ZNF606, ALDOA, MAZ, PSMD11, PLGRKT, BFAR, ZNF615, DCXR, PROKR1, PI16, PABPN1, JAK1, MTX1, AGK, APOL2, NBL1, SIRT5, PLAGL2, PLAG1,
MEMO1, CDH24, CINP, MYL6, NOS2, F7, MCRIP1, SMU1, SND1, MEPCE, ZNF384, DHX58, PRPF3, TBCD, MGAT4B, CCT4, ZNF197, ATP6AP1L, CFAP126, LY6G5C, B9D1, TSC22D3, DCLRE1B, F2RL1, NKTR,
PHGDH, HDAC3, TIMELESS, RPL29, SHLD3, ERLIN1, ITGAL, NABP2, CTDP1, RNF41, ERGIC2, ZGPAT, QRSL1, H2BC4, SNIP1, H3C1, TPGS1, CNNM3, PARVB, PATL1, C8B, CORO1A, APBB1, BAHCC1, PRSS16,
WDR5, CSTF3, PNPLA2, SLC39A13, RBAK, COPS8, PIK3R4, PDHX, GSK3A, PCDHB10, GID4, SNRPA, EBNA1BP2, MAP1LC3B, TRPS1, UNC79, ARK2N, SIGLEC6, DTWD1, GLT8D1, TLCD4-RWDD3, SMPD4, GDF5, URB2, EIF3H,
SCRIB, RAD50, TMEM268, ANKRD37, CST5, WDR20, FGFRL1, PIGV, CDIN1, CLPTM1, CDC14A, NT5DC3, TSR3, MAML3, CPSF3, TRDMT1, RORC, PSTK, RAC1, PTCD3, DEXI, RSL24D1, DECR1, IMPDH1, CXXC4,
DNAJA3, WDR31, MARCHF7, C3orf38, DPH5, USPL1, CALM2, SYBU, EHMT1, NUS1, ACSS3, FAM185A, ATF7IP2, MAGEF1, NLK, GFY, ANAPC5, PNP, FOLR3, ZNF830, FYTTD1, DPP6, USP31, UBL5, USP37,
HSPD1, SREK1, TIMM10B, TBC1D17, IMMP2L, SIDT2, ARHGEF18, TIMM13, FCRL6, CACFD1, ASH2L, PTK7, SLC44A1, POLR2M, RHOG, BCAS3, KLF6, PMCH, TSLIG2, IK, VMP1, FUT5, ALG11, TIAL1, PIK3CD,
SF3B4, LHX3, RPL23, STPG1, DNAJC4, FMNL1, GMEB1, SGK2, LATS2, ZNF106, ATXN2, C1orf74, NDUFS3, ARSF, SFTPA2, ZNF184, JMJD1C, DYNC2I2, FOXRED1, MT2A, LETM1, RIPOR3, HOXB9, ZNF449, TMEM253,
EEF1AKMT3, POLA2, HOXD1, SMAD3, DCAF16, KCNQ4, USP36, PAX5, GPATCH2L, CDC25B, SCYL3, FKBP1A, PTBP2, CYP27A1, MZT1, PRR18, SIVA1, PPP1R13L, UTP3, IFITM3, MICOS10-NBL1, PHKG2, BSN, ZNF44, SOHLH2,
PPP1R12A, CHST12, NUDT7, RASGRP2, LRRC27, NIT1, ZNF621, QTRT2, CCNT2, MLF1, KANSL2, IFI35, PPARD, CSAD, SLC35E1, AK3, KAZALD1, DAB2, LONP1, DTYMK, NAB1, PRKRIP1, NUDCD3, RPL7L1, ETFA,
PANO1, PIP5KL1, KCTD15, ZSCAN31, TXNDC16, TMEM50B, IGF2BP2, KMT2E, MRPL2, TATDN3, BBS2, SUN5, KLF1, ZNF596, SH3GL1, GFI1B, ABTB3, ETV6, RNF216, CD2BP2, PDS5B, ACYP1, THOC2, ERO1A, SLC26A11,
KANK2, SYN1, GTF3A, SLC38A9, ABCB1, DCAF5, CNOT9, GFI1, TMEM255A, PPIC, ZNF773, CBX8, LSM14B, OS9, MTMR12, PELI1, UPP1, CBFA2T3, CTTN, TPRG1L, ETV3, PPP1R12B, TSC1, ANPEP, SLC30A5,
RBFOX2, FBXL20, PES1, EFCAB14, XXYLT1, CLEC16A, TFCP2, ACVR2A, GEMIN6, DPH7, RNF146, MSRB2, LZTS2, APOL6, RSPH1, PIK3C3, LCORL, ZNFX1, MED11, CCDC30, ZNF69, PLEKHG6, TMA7, SPG7, BLVRA,
ZBED6, LSM1, B4GALT5, HYCC1, KLC1, ZNF160, FIBCD1, PNRC1, IQANK1, SURF2, BATF2, KCNRG, SPAG16, RAPGEF6, CTSC, CAVIN2, GARS1, NUDT16L1, MTRF1, IARS1, TOMM22, ELK4, RAB11B, GPSM3, HERC4,
WDR89, OGG1, GPER1, ARMC7, PABPC1L, SUPT7L, CGRRF1, ANKRD12, CERK, ZNF251, TREX1, ASXL1, HEATR3, EYA3, PPP1R14B, CCDC39, ADAM17, CFAP20, EXD1, CRK, TENT4B, DONSON, GPX4, GPN1, ZNF451,
PLAAT3, LUC7L3, UBE2S, GARRE1, ZNF594, P3H4, PSMD14, SLX4IP, TNFAIP2, PLAU, ATP6V0E2, NUMB, UBE2L3, SNAPC3, MCF2L, CMTM3, CDS2, MXD1, CCNF, MRFAP1, SEC24C, DLG5, CIPC, DLX3, TCF7L2,
NUP54, PKNOX1, NOTUM, ZC3H6, BZW1, WDFY4, NOP16, CCNDBP1, SULF2, RGS3, ZWILCH, MAPK1, VPS11, CCDC106, SMC2, RSRP1, PLEKHA8, FLI1, PSAP, EPB41L2, SCLT1, USP45, TTLL1, PET117, BTBD1,
NEU1, FAM120AOS, TRAPPC4, POLR1D, DENND1B, CA11, BCL9L, TMPRSS4, FAM193B, KIF1C, PLPPR2, SS18L2, SLC25A3, CPEB4, DDX1, GASK1B, BTF3, ABCD4, PPFIA1, CASZ1, MAMSTR, ZBTB7A, CRIP3, SPRED1, CELSR3,
TAX1BP3, MAPK3, CWC15, FAM217B, SLC25A33, PHF20L1, KIF9, PNPLA6, ORC3, BAG3, GPR61, SEPTIN11, MYG1, CHDH, ZCRB1, CALCOCO2, XPO5, MET, NHERF2, ATOX1, SLC12A6, DGKZ, TMEM63A, EIF6, PIEZO2,
GRAMD1C, UNG, RLN3, BLTP1, ZBTB34, FAM199X, SOX7, MITD1, PRICKLE4, KATNB1, LIAS, TTLL5, PRXL2A, KATNIP, JARID2, TNFRSF17, PPME1, SETD3, SMCR8, TMTC4, NUDT17, TBX6, TGIF2-RAB5IF, APOO, MRPS30,
PUM3, MAFF, TOM1, UQCRQ, ZCWPW1, PFKM, DNALI1, SCARB1, NUDT19, CRYZ, CEP131, COQ9, ING3, TPM3, PPIP5K2, FGD4, ARID2, SERINC1, EME1, ANO10, ATAD2B, ENPP3, RAB28, PTRHD1, BPGM,
HSPB9, OAS1, GPR160, RAB8B, SRSF7, PLIN2, SRRT, MRPL46, CAPN1, TNC, TOM1L2, RPL11, PARVG, SUPV3L1, PKN3, PAN2, WFDC3, MAP3K11, CHRNA5, ATP8B3, ARF4, PI4KA, UCP2, SF1, ZNF500,
MYBL1, ZNF254, ASPH, STXBP3, DYNLT1, MCTP2, ITGA3, TSPAN18, ZBED4, FASTKD3, SNAP47, DXO, AMDHD1, POLG, TM2D1, F10, EPCAM, COX7C, PDXK, ZNF524, BNIP2, SLC10A4, PEX11A, IFT140, PSMG3,
HUS1, TBC1D23, PHF1, CLPB, WTAP, DCAF11, FBXO4, ATF7, WDR41, ACSM4, SLC6A12, YKT6, FUCA1, ESRRA, RPAP3, FBXO33, ITGAE, HEBP2, UCHL3, NAA80, SPAG8, FLYWCH1, DDRGK1, GTPBP8, MMUT,
PSMB6, LRIF1, TLR1, ARRB2, SLC45A4, POMT1, MRM3, POFUT3, PGM2, TP53I3, NEMF, THAP4, NARS2, FASTKD1, ADK, RPS12, DDX41, CFAP97, DDI2, SHKBP1, SPECC1, SDK1, CHRD, TMEM231, ITGB2,
FUZ, MORC2, DNAAF1, H2AC20, TET1, DCTN6, CDK6, ARHGAP11B, OPA1, SGF29, GMCL1, RPF2, IL6R, NAAA, ITGB3BP, TOX4, ZNF586, CCDC174, PHF3, EXOSC9, DNAAF2, CSNK1E, SAT2, ATG10, ATP6V1G2,
SEMA4F, ATP5MG, HNRNPC, LAMTOR3, UBALD1, COPS3, CCDC51, THRB, PYGM, HCFC1, RPP25L, ECH1, BBC3, SLC35F5, MRPS18C, HMBS, TBCC, MRPS23, WHRN, WDR3, KRR1, MED20, TKFC, UQCR11, CHMP4A,
SETD5, PLCH1, IKZF4, C2orf68, ZNF17, HADH, SIAH2, CILP, KCTD3, UGT2A3, MAPKAP1, EMC10, AGO2, RNF169, TRIM29, DCTN4, FAM120C, DCUN1D2, STYX, SHROOM1, DHX8, A1CF, COA7, CLSPN, VAMP7,
RIGI, MYCL, SLC36A1, PRC1, ANKRD31, GCC2, BCL2A1, PKIB, CEMIP2, ZNF213, ZNF827, ZFAND3, ANKRD1, STK16, IGF2R, ZNF146, TAFA2, TLCD4, LRRC8A, EDEM3, FBXO42, KCTD10, LIN28B, VWDE, CFLAR,
TBC1D4, PBXIP1, ADAMTS6, MNT, CXorf58, CUL9, TMEM200B, UBE2J2, POLR2C, CCDC59, RNF114, PLPBP, STK26, D2HGDH, AGT, ZNF485, PRICKLE3, GAPVD1, PDIA5, USP15, NELFA, SAYSD1, NDUFAF8, ADORA3, PARP10,
GRHL3, ATF1, FANCM, AHCYL2, H2BC11, ZBTB14, ZNF394, TRMT1L, DCAF13, BRAF, FAM229B, OXNAD1, SLC16A3, PIP5K1C, ZNHIT2, SPG21, NSMCE2, USF1, KCTD1, SAT1, GPR3, TUBB4B, UBE2L6, GPN3, ZNF616,
FAM227A, SGMS1, SLC39A9, ATAD2, AFTPH, PIGL, ARHGDIA, CLDND1, ZNF878, CTSB, WBP1, OPN1SW, ALDH5A1, CDCA5, NR4A3, BPNT1, IPO11, LRG1, SCAMP3, AARS1, MED6, ZCCHC4, VRK1, PCCB, KLHL21,
CDK2AP2, L3MBTL1, PDCD2L, NAA38, LAP3, SLC25A4, COIL, RAB37, KCNH2, WRN, UQCR10, NAF1, CEACAM1, MACROD1, MKRN3, TXN, TRAPPC1, TMEM170B, CYBC1, VPS37B, BABAM1, DCP1A, CEP162, HOMER1, NSRP1,
CAMK2D, C4orf33, NEURL4, HIPK2, NECTIN1, C5, TPP1, TMC4, PREPL, CCNE1, RFX2, NUBP2, ZNF232, MRPL12, SOX14, DCP1B, SLC25A35, ACSM3, MEF2B, CPAMD8, NUDT8, DDA1, LATS1, ZNF841, GPALPP1,
UPF3A, TMEM116, TAF9, TPK1, PPP2R1A, PHLDA1, TIMP1, TMEM167B, ZNF581, SAMD10, PGRMC1, GP1BB, PHF11, VPS37A, CCNJL, NFYB, FLII, SESTD1, DENR, PPT1, HLA-A, POLR3A, MXD4, ZNF670-ZNF695, RGL2,
MSH5, FOSL1, PUS10, ACTR1B, SATB2, APLF, ATG3, CDK16, DNAJB6, PAPSS1, ALDH1A2, TMEM135, EFNA1, DHCR7, DYNC1H1, PRKACB, TRIM44, MFF, PPT2, SDC4, ZBTB17, FAM222A, ELP2, KLF13, EXOC1,
TMEM160, ZNF563, ACTR5, RRS1, TEP1, ICAM5, PNPLA8, GPS2, CCL20, GALNT2, ZNF782, NYAP1, GHITM, ZFP2, OXTR, PALM, DCTPP1, PEX26, HAGH, FAM187A, HMBOX1, ODF2L, NVL, SYNGR2, PSMC5,
FRMD6, ARB2A, TERF2IP, PPP1R11, SMIM13, WDCP, YY1AP1, ZNF875, EXO1, FKBP4, IGLV3-21, HNRNPA1, ASL, RIF1, CTCF, GOLGA3, SLCO4C1, TRIM4, CHD3, CYP3A5, PPY, HMGB1, RTEL1-TNFRSF6B, RIN2, GPX3,
IRF2BP1, FAF2, ERICH6, GFER, FAS, NHP2, NFKBIB, RWDD2B, STMN1, SLC25A1, ARRDC4, INO80E, PRKD1, NUP153, C18orf32, NDUFA7, TP53INP1, KCNA7, TMEM82, IKZF2, BIRC6, SMYD5, COX5A, ZAR1L, ITGA2B,
IFT20, EMC3, MR1, RMND1, FGFR4, PPDPF, PEDS1-UBE2V1, PGM2L1, THNSL1, GNAT1, CATSPERD, CFAP97D1, ADHFE1, RPS8, HSPA5, MAP4K1, ZSCAN25, RNF19A, MTMR14, IQSEC1, NR0B2, MCFD2, SDHAF4, ZCCHC7, INTS12,
FCGR2A, CCNA2, ZNF689, PHF23, ZNF850, DST, LMCD1, CEP135, BASP1, INSIG2, DBT, SLC25A45, TMBIM6, DIAPH1, VAMP8, DESI2, ARHGEF1, PIGF, TLE1, BICRAL, EVA1B, SERPINH1, RCBTB2, KLF16, DNAJC19,
UMPS, CEMIP, ST3GAL5, PIK3R1, SSR3, DCPH1, ARL5A, ZBTB26, RPS25, DNASE1, ZNF839, NMT1, TRIB1, YTHDF3, SPG11, RLF, NSUN4, SMAD6, ITPR1, SCRN3, CLNS1A, FAM120A, NR5A1, DLST, MPV17L,
TRIB3, GAK, KIF20A, BCL7B, PARP14, PAIP2B, C12orf76, ZC3H12A, STXBP1, SLC25A18, ZNF175, GP6, G3BP2, SNF8, VPS4B, RHOB, MUC1, ZFP36L1, NFKBIZ, FBXO36, ARHGAP30, CBR4, TIPARP, M6PR, DNAAF8,
MRPL49, GOSR1, ACTMAP, COLGALT1, PDE12, IKBKB, RFX1, SSTR5, MTRR, CCZ1B, MTMR10, CHPF, TMT1A, AFG2A, TEAD2, WWOX, PITPNB, ATOSB, SPAST, KIF21A, PIK3R3, RNFT1, MRPL9, ZNF572, F5,
BAIAP2L1, MIXL1, PPRC1, CEP120, LMNA, SAMHD1, JOSD2, MRPL40, C14orf119, LONP2, MRPL53, GRB7, PLEK, PHTF2, RPLP1, ZNF770, FEM1A, FGF9, MVK, RAB26, PRRC2C, BBOX1, AMD1, EPS8L2, DNPEP,
KLHDC7A, LHFPL2, CCL15, CD47, NUTM1, RALBP1, USP10, MON1B, RPAIN, MGAT1, ASCC3, COPE, CRISPLD2, IL4R, PSMB7, PAGR1, MRPS7, ANXA5, SCAI, GATC, ACADSB, DUSP12, SPMIP8, TPM4, TAOK3,
MCIDAS, APMAP, ARID3B, UBE2F, TUBB3, KRTAP5-5, PALM3, ZMAT2, EPS15, CCDC66, AGBL5, HNF1A, MICU2, POLB, TTYH3, ST6GALNAC6, THEM6, ADO, SCYL2, TSFM, FAM219B, KCNAB2, ZNF684, RPL12, BAZ2A,
TBC1D2B, HINFP, CNKSR3, UBTD2, ATP5MGL, PNPLA7, DEF6, ZBTB33, DNAJB4, RFC5, GIPR, RPL34, SPSB2, MRPL42, THUMPD1, BCAS2, ZC3H7A, CPQ, AVL9, DHRSX, PROSER1, URM1, ZNF407, ZNF189, RNASET2,
DDX39B, FGD6, DYNC1LI1, S1PR2, RRN3, IL2RB, AANAT, ST6GAL1, SYNJ2BP, ARID4B, GTF3C5, PITPNM1, PREP, CHMP6, POLH, HNRNPA3, TFAP4, STMP1, NUP93, OMA1, BLOC1S5, R3HCC1, ARHGAP21, AHI1, JSRP1,
CCDC167, ZNF706, CLK3, DNAJC24, MARK3, ABCC12, TMEM230, TNFAIP1, NEDD9, TRPC4AP, PPP4C, DYNLT2B, RPS15A, GRB2, ARL4A, USP47, ZNF585B, ESAM, RBM34, MCM7, CPS1, ALOXE3, NRBF2, FA2H, ANKRD13A,
STIM1, ZFP1, HEMK2, PKIG, CENPQ, KIF2A, OFD1, COBLL1, ANXA11, PSMD5, CDK11B, FBXO34, TEDC1, ZNF778, SEC11A, PPP3CB, PANX1, TNFRSF18, CUEDC1, ZNF10, ERBB2, SAP18, XPC, PLD3, ATMIN,
BAG6, CDK5RAP3, PPTC7, SH2D7, FAR1, CCNL1, MRPL10, NKAP, TOMM40, RPS15, TAP2, SCLY, ATP5MF, GINM1, SEH1L, SMG9, TXLNG, SGTA, ZKSCAN2, GNL1, RAB18, CENPB, IGF2BP1, ODAD3, CYB5A,
VPS72, RELCH, ADAT3, GAL3ST4, POM121L2, ARHGAP40, FOXL2, LCA5L, MTHFD1L, EXOC2, RAD21, ACADM, DDX27, SACK1G, COX5B, REV3L, DIS3L2, OPA3, SPRY1, RPUSD2, CREM, CACNA1A, ZCCHC2, CIMIP2C, EPHA2,
KRAS, RAB8A, COPS2, LAMTOR2, MRPS35, MROH1, KLHDC3, C7orf57, SSBP4, RAMAC, ZNF641, PLA2G4D, RALGAPA2, AKT1, MINDY1, LPGAT1, EPS8, SFT2D1, ST3GAL1, FOXA3, IMPACT, PPP2R5E, BAZ1B, PFKL, ZDHHC17,
LPIN3, ENTPD6, OCIAD1, UBC, CMPK1, SRD5A1, RPAP1, ARFGEF2, GPR137C, ABCG1, SERPINB8, RIBC1, WDR59, ALG10B, MYL4, SLC26A1, YBX2, BCL7C, NUP37, BOLA3, CIZ1, H1-10, NCEH1, PER1, FDXR,
TMEM175, RPL22L1, ULK3, ATR, ZBTB49, NCBP2, MIR1915HG, NUP35, PRKAG2, FHIT, LRRC8E, IRAK2, PSCA, HSD17B2, ARMC10, TJAP1, UBAC2, ARL2BP, C9orf78, PHF13, GPN2, L2HGDH, SERPINA3, IER5, DIDO1,
SPPL2B, PRMT9, TIPE1, CFAP61, OAT, UVRAG, NEK2, COL6A5, APOL4, ZNF483, NAT14, LMBRD1, EXOC6B, ISG15, GTPBP2, ATL3, RHBDF2, GORASP2, HTR5A, PLA2G4B, APP, CCL15-CCL14, CLTB, RWDD4, SPIN1

Transcription factor: TBL1XR1 (TBL1X/Y related 1)
